GO term: xenobiotic detoxification by transmembrane export across the plasma membrane
Species: Candida dubliniensis CD36
Database: Gene Ontology annotations
Description: A process that reduces or removes the toxicity of a xenobiotic by exporting it outside the cell.
Identifier: GO:1990961
Parent terms: is a xenobiotic export from cell; is a export across plasma membrane; part of detoxification
Aspect: biological process
Evidence codes: IEA electronic annotation

Genes annotated directly: acts upstream of or within, IEA (7):
CD36_00780 CD36_15500 CD36_35440 CDR11 CDR2 CDR3 MTE1
